# chemical compound accumulation: abnormal (alpha-amino acid) (part 1 of 7)

Organism: Saccharomyces cerevisiae S288C
Source: Saccharomyces Genome Database phenotype annotations

Genes whose perturbation gives this phenotype (1459):
- CLC1: null, systematic mutation set, Significantly altered free amino acid profile (X^2- test adjusted p < 0.01), showing 6 simultaneous  PMID:27693354
- YJL211C: null, systematic mutation set, Significantly altered free amino acid profile (X^2- test adjusted p < 0.01), showing 2 simultaneous  PMID:27693354
- BRE1: null, systematic mutation set, Significantly altered free amino acid profile (X^2- test p < 0.01), showing 1 simultaneous amino aci PMID:27693354
- YHM2: null, systematic mutation set, Significantly altered free amino acid profile (X^2- test p < 0.01) PMID:27693354
- RSM26: null, systematic mutation set, Significantly altered free amino acid profile (X^2- test p < 0.01), showing 1 simultaneous amino aci PMID:27693354
- IMP2: null, systematic mutation set, Significantly altered free amino acid profile (X^2- test adjusted p < 0.01), showing 2 simultaneous  PMID:27693354
- YNL338W: null, systematic mutation set, Significantly altered free amino acid profile (X^2- test p < 0.01), showing 1 simultaneous amino aci PMID:27693354
- MTG2: null, systematic mutation set, Significantly altered free amino acid profile (X^2- test p < 0.01), showing 1 simultaneous amino aci PMID:27693354
- MSN5: null, systematic mutation set, Significantly altered free amino acid profile (X^2- test adjusted p < 0.01), showing 2 simultaneous  PMID:27693354
- NPR2: null, systematic mutation set, Significantly altered free amino acid profile (X^2- test p < 0.01) PMID:27693354
- AFT1: null, systematic mutation set, Significantly altered free amino acid profile (X^2- test adjusted p < 0.01), showing 6 simultaneous  PMID:27693354
- SYP1: null, systematic mutation set, Significantly altered free amino acid profile (X^2- test p < 0.01) PMID:27693354
- PDH1 (putative 2-methylcitrate dehydratase): null, systematic mutation set, Significantly altered free amino acid profile (X^2- test p < 0.01), showing 1 simultaneous amino aci PMID:27693354
- KIN4: null, systematic mutation set, Significantly altered free amino acid profile (X^2- test p < 0.01), showing 1 simultaneous amino aci PMID:27693354
- RBS1: null, systematic mutation set, Significantly altered free amino acid profile (X^2- test adjusted p < 0.01), showing 7 simultaneous  PMID:27693354
- NPR1: null, systematic mutation set, Significantly altered free amino acid profile (X^2- test adjusted p < 0.01), showing 3 simultaneous  PMID:27693354
- CGR1: null, systematic mutation set, Significantly altered free amino acid profile (X^2- test p < 0.01), showing 1 simultaneous amino aci PMID:27693354
- ERV29: null, systematic mutation set, Significantly altered free amino acid profile (X^2- test adjusted p < 0.01), showing 2 simultaneous  PMID:27693354
- RPL16B: null, systematic mutation set, Significantly altered free amino acid profile (X^2- test adjusted p < 0.01), showing 2 simultaneous  PMID:27693354
- ARG80: null, systematic mutation set, Significantly altered free amino acid profile (X^2- test p < 0.01) PMID:27693354
- YGR054W: null, systematic mutation set, Significantly altered free amino acid profile (X^2- test p < 0.01), showing 1 simultaneous amino aci PMID:27693354
- VPS63: null, systematic mutation set, Significantly altered free amino acid profile (X^2- test adjusted p < 0.01), showing 7 simultaneous  PMID:27693354
- FUR4 (uracil permease): null, systematic mutation set, Significantly altered free amino acid profile (X^2- test adjusted p < 0.01), showing 2 simultaneous  PMID:27693354
- MOT2: null, systematic mutation set, Significantly altered free amino acid profile (X^2- test adjusted p < 0.01), showing 4 simultaneous  PMID:27693354
- GTR1: null, systematic mutation set, Significantly altered free amino acid profile (X^2- test adjusted p < 0.01), showing 5 simultaneous  PMID:27693354
- RPS25B: null, systematic mutation set, Significantly altered free amino acid profile (X^2- test p < 0.01), showing 1 simultaneous amino aci PMID:27693354
- BUD23: null, systematic mutation set, Significantly altered free amino acid profile (X^2- test adjusted p < 0.01), showing 5 simultaneous  PMID:27693354
- TPN1: null, systematic mutation set, Significantly altered free amino acid profile (X^2- test adjusted p < 0.01), showing 4 simultaneous  PMID:27693354
- YBR220C: null, systematic mutation set, Significantly altered free amino acid profile (X^2- test p < 0.01) PMID:27693354
- RPP1A: null, systematic mutation set, Significantly altered free amino acid profile (X^2- test adjusted p < 0.01), showing 6 simultaneous  PMID:27693354
- SIZ1: null, systematic mutation set, Significantly altered free amino acid profile (X^2- test p < 0.01), showing 1 simultaneous amino aci PMID:27693354
- CYB5: null, systematic mutation set, Significantly altered free amino acid profile (X^2- test p < 0.01) PMID:27693354
- PCL5: null, systematic mutation set, Significantly altered free amino acid profile (X^2- test p < 0.01), showing 1 simultaneous amino aci PMID:27693354
- HPT1 (hypoxanthine phosphoribosyltransferase): null, systematic mutation set, Significantly altered free amino acid profile (X^2- test p < 0.01) PMID:27693354
- TIR2: null, systematic mutation set, Significantly altered free amino acid profile (X^2- test p < 0.01) PMID:27693354
- YPK9: null, systematic mutation set, Significantly altered free amino acid profile (X^2- test p < 0.01) PMID:27693354
- SYS1: null, systematic mutation set, Significantly altered free amino acid profile (X^2- test p < 0.01), showing 1 simultaneous amino aci PMID:27693354
- LIP2: null, systematic mutation set, Significantly altered free amino acid profile (X^2- test adjusted p < 0.01), showing 13 simultaneous PMID:27693354
- NIT3: null, systematic mutation set, Significantly altered free amino acid profile (X^2- test p < 0.01) PMID:27693354
- MDM30: null, systematic mutation set, Significantly altered free amino acid profile (X^2- test p < 0.01) PMID:27693354
- SSN2: null, systematic mutation set, Significantly altered free amino acid profile (X^2- test adjusted p < 0.01), showing 4 simultaneous  PMID:27693354
- YGR017W: null, systematic mutation set, Significantly altered free amino acid profile (X^2- test p < 0.01) PMID:27693354
- PRB1: null, systematic mutation set, Significantly altered free amino acid profile (X^2- test p < 0.01), showing 1 simultaneous amino aci PMID:27693354
- MEP3: null, systematic mutation set, Significantly altered free amino acid profile (X^2- test p < 0.01) PMID:27693354
- CIT2: null, systematic mutation set, Significantly altered free amino acid profile (X^2- test p < 0.01), showing 1 simultaneous amino aci PMID:27693354
- IWR1: null, systematic mutation set, Significantly altered free amino acid profile (X^2- test adjusted p < 0.01), showing 4 simultaneous  PMID:27693354
- BXI1: null, systematic mutation set, Significantly altered free amino acid profile (X^2- test p < 0.01) PMID:27693354
- YLR202C: null, systematic mutation set, Significantly altered free amino acid profile (X^2- test p < 0.01) PMID:27693354
- RAD59: null, systematic mutation set, Significantly altered free amino acid profile (X^2- test adjusted p < 0.01), showing 3 simultaneous  PMID:27693354
- MIN10: null, systematic mutation set, Significantly altered free amino acid profile (X^2- test p < 0.01) PMID:27693354
- BEM4: null, systematic mutation set, Significantly altered free amino acid profile (X^2- test adjusted p < 0.01), showing 2 simultaneous  PMID:27693354
- NOP6: null, systematic mutation set, Significantly altered free amino acid profile (X^2- test p < 0.01) PMID:27693354
- DOA4 (ubiquitin-specific protease DOA4): null, systematic mutation set, Significantly altered free amino acid profile (X^2- test p < 0.01), showing 1 simultaneous amino aci PMID:27693354
- TEA1: null, systematic mutation set, Significantly altered free amino acid profile (X^2- test adjusted p < 0.01), showing 2 simultaneous  PMID:27693354
- YMR084W: null, systematic mutation set, Significantly altered free amino acid profile (X^2- test p < 0.01), showing 1 simultaneous amino aci PMID:27693354
- HDA3: null, systematic mutation set, Significantly altered free amino acid profile (X^2- test adjusted p < 0.01), showing 2 simultaneous  PMID:27693354
- RPL21A: null, systematic mutation set, Significantly altered free amino acid profile (X^2- test adjusted p < 0.01), showing 4 simultaneous  PMID:27693354
- JNM1: null, systematic mutation set, Significantly altered free amino acid profile (X^2- test adjusted p < 0.01), showing 2 simultaneous  PMID:27693354
- SFL1: null, systematic mutation set, Significantly altered free amino acid profile (X^2- test adjusted p < 0.01), showing 2 simultaneous  PMID:27693354
- YMR141C (uncharacterized protein): null, systematic mutation set, Significantly altered free amino acid profile (X^2- test adjusted p < 0.01), showing 2 simultaneous  PMID:27693354
- CRD1: null, systematic mutation set, Significantly altered free amino acid profile (X^2- test p < 0.01) PMID:27693354
- MNN2: null, systematic mutation set, Significantly altered free amino acid profile (X^2- test p < 0.01), showing 1 simultaneous amino aci PMID:27693354
- TRM7: null, systematic mutation set, Significantly altered free amino acid profile (X^2- test adjusted p < 0.01), showing 2 simultaneous  PMID:27693354
- YBL053W: null, systematic mutation set, Significantly altered free amino acid profile (X^2- test p < 0.01) PMID:27693354
- SAP30: null, systematic mutation set, Significantly altered free amino acid profile (X^2- test p < 0.01), showing 1 simultaneous amino aci PMID:27693354
- HDA1: null, systematic mutation set, Significantly altered free amino acid profile (X^2- test p < 0.01), showing 1 simultaneous amino aci PMID:27693354
- COQ10: null, systematic mutation set, Significantly altered free amino acid profile (X^2- test p < 0.01) PMID:27693354
- YOL029C: null, systematic mutation set, Significantly altered free amino acid profile (X^2- test p < 0.01) PMID:27693354
- OST6 (dolichyl-diphosphooligosaccharide--protein glycotransferase): null, systematic mutation set, Significantly altered free amino acid profile (X^2- test p < 0.01), showing 1 simultaneous amino aci PMID:27693354
- YPL114W: null, systematic mutation set, Significantly altered free amino acid profile (X^2- test adjusted p < 0.01), showing 2 simultaneous  PMID:27693354
- TLG2: null, systematic mutation set, Significantly altered free amino acid profile (X^2- test adjusted p < 0.01), showing 3 simultaneous  PMID:27693354
- MAD3: null, systematic mutation set, Significantly altered free amino acid profile (X^2- test adjusted p < 0.01), showing 2 simultaneous  PMID:27693354
- NEW1: null, systematic mutation set, Significantly altered free amino acid profile (X^2- test p < 0.01) PMID:27693354
- TEF4 (translation elongation factor EF1B gamma): null, systematic mutation set, Significantly altered free amino acid profile (X^2- test adjusted p < 0.01), showing 4 simultaneous  PMID:27693354
- MNN14: null, systematic mutation set, Significantly altered free amino acid profile (X^2- test p < 0.01), showing 1 simultaneous amino aci PMID:27693354
- LST4: null, systematic mutation set, Significantly altered free amino acid profile (X^2- test adjusted p < 0.01), showing 7 simultaneous  PMID:27693354
- COX23 (Cox23p): null, systematic mutation set, Significantly altered free amino acid profile (X^2- test p < 0.01) PMID:27693354
- SFB2 (COPII subunit SFB2): null, systematic mutation set, Significantly altered free amino acid profile (X^2- test p < 0.01) PMID:27693354
- GON7: null, systematic mutation set, Significantly altered free amino acid profile (X^2- test adjusted p < 0.01), showing 8 simultaneous  PMID:27693354
- SEM1: null, systematic mutation set, Significantly altered free amino acid profile (X^2- test p < 0.01) PMID:27693354
- HTB2 (histone H2B): null, systematic mutation set, Significantly altered free amino acid profile (X^2- test p < 0.01), showing 1 simultaneous amino aci PMID:27693354
- YPL062W: null, systematic mutation set, Significantly altered free amino acid profile (X^2- test adjusted p < 0.01), showing 3 simultaneous  PMID:27693354
- BUD25: null, systematic mutation set, Significantly altered free amino acid profile (X^2- test adjusted p < 0.01), showing 2 simultaneous  PMID:27693354
- RPL11B: null, systematic mutation set, Significantly altered free amino acid profile (X^2- test adjusted p < 0.01), showing 4 simultaneous  PMID:27693354
- UPS3: null, systematic mutation set, Significantly altered free amino acid profile (X^2- test p < 0.01) PMID:27693354
- YNL067W-A: null, systematic mutation set, Significantly altered free amino acid profile (X^2- test adjusted p < 0.01), showing 4 simultaneous  PMID:27693354
- MTF2: null, systematic mutation set, Significantly altered free amino acid profile (X^2- test p < 0.01) PMID:27693354
- FZO1: null, systematic mutation set, Significantly altered free amino acid profile (X^2- test p < 0.01), showing 1 simultaneous amino aci PMID:27693354
- KTI11: null, systematic mutation set, Significantly altered free amino acid profile (X^2- test adjusted p < 0.01), showing 4 simultaneous  PMID:27693354
- HOS2: null, systematic mutation set, Significantly altered free amino acid profile (X^2- test p < 0.01) PMID:27693354
- GEM1: null, systematic mutation set, Significantly altered free amino acid profile (X^2- test p < 0.01) PMID:27693354
- YHR022C: null, systematic mutation set, Significantly altered free amino acid profile (X^2- test p < 0.01), showing 1 simultaneous amino aci PMID:27693354
- COX5A: null, systematic mutation set, Significantly altered free amino acid profile (X^2- test p < 0.01) PMID:27693354
- PIM1: null, systematic mutation set, Significantly altered free amino acid profile (X^2- test adjusted p < 0.01), showing 3 simultaneous  PMID:27693354
- MDJ1: null, systematic mutation set, Significantly altered free amino acid profile (X^2- test adjusted p < 0.01), showing 8 simultaneous  PMID:27693354
- COQ6: null, systematic mutation set, Significantly altered free amino acid profile (X^2- test adjusted p < 0.01), showing 2 simultaneous  PMID:27693354
- SNF4: null, systematic mutation set, Significantly altered free amino acid profile (X^2- test p < 0.01), showing 1 simultaneous amino aci PMID:27693354
- YML094C-A: null, systematic mutation set, Significantly altered free amino acid profile (X^2- test p < 0.01), showing 1 simultaneous amino aci PMID:27693354
- SKI2 (SKI complex RNA helicase subunit SKI2): null, systematic mutation set, Significantly altered free amino acid profile (X^2- test p < 0.01) PMID:27693354
- ALE1 (lysophospholipid acyltransferase): null, systematic mutation set, Significantly altered free amino acid profile (X^2- test p < 0.01) PMID:27693354
- VPS61: null, systematic mutation set, Significantly altered free amino acid profile (X^2- test adjusted p < 0.01), showing 5 simultaneous  PMID:27693354
- UAF30: null, systematic mutation set, Significantly altered free amino acid profile (X^2- test adjusted p < 0.01), showing 4 simultaneous  PMID:27693354
- SWA2: null, systematic mutation set, Significantly altered free amino acid profile (X^2- test adjusted p < 0.01), showing 4 simultaneous  PMID:27693354
- DOS2: null, systematic mutation set, Significantly altered free amino acid profile (X^2- test p < 0.01) PMID:27693354
- GLO4: null, systematic mutation set, Significantly altered free amino acid profile (X^2- test adjusted p < 0.01), showing 2 simultaneous  PMID:27693354
- ROY1: null, systematic mutation set, Significantly altered free amino acid profile (X^2- test p < 0.01), showing 1 simultaneous amino aci PMID:27693354
- YKL169C: null, systematic mutation set, Significantly altered free amino acid profile (X^2- test adjusted p < 0.01), showing 3 simultaneous  PMID:27693354
- GEP5: null, systematic mutation set, Significantly altered free amino acid profile (X^2- test p < 0.01), showing 1 simultaneous amino aci PMID:27693354
- YDR042C: null, systematic mutation set, Significantly altered free amino acid profile (X^2- test p < 0.01), showing 1 simultaneous amino aci PMID:27693354
- YGL007C-A: null, systematic mutation set, Significantly altered free amino acid profile (X^2- test adjusted p < 0.01), showing 7 simultaneous  PMID:27693354
- APS3: null, systematic mutation set, Significantly altered free amino acid profile (X^2- test p < 0.01), showing 1 simultaneous amino aci PMID:27693354
- PBI1: null, systematic mutation set, Significantly altered free amino acid profile (X^2- test p < 0.01), showing 1 simultaneous amino aci PMID:27693354
- SVS1: null, systematic mutation set, Significantly altered free amino acid profile (X^2- test adjusted p < 0.01), showing 3 simultaneous  PMID:27693354
- YML012C-A: null, systematic mutation set, Significantly altered free amino acid profile (X^2- test p < 0.01), showing 1 simultaneous amino aci PMID:27693354
- MRP4: null, systematic mutation set, Significantly altered free amino acid profile (X^2- test p < 0.01), showing 1 simultaneous amino aci PMID:27693354
- YNR005C: null, systematic mutation set, Significantly altered free amino acid profile (X^2- test adjusted p < 0.01), showing 3 simultaneous  PMID:27693354
- ARP5: null, systematic mutation set, Significantly altered free amino acid profile (X^2- test p < 0.01), showing 1 simultaneous amino aci PMID:27693354
- RSA3: null, systematic mutation set, Significantly altered free amino acid profile (X^2- test p < 0.01) PMID:27693354
- YBR085C-A: null, systematic mutation set, Significantly altered free amino acid profile (X^2- test adjusted p < 0.01), showing 8 simultaneous  PMID:27693354
- RPL14A: null, systematic mutation set, Significantly altered free amino acid profile (X^2- test p < 0.01), showing 1 simultaneous amino aci PMID:27693354
- SIP1: null, systematic mutation set, Significantly altered free amino acid profile (X^2- test p < 0.01) PMID:27693354
- PIH1: null, systematic mutation set, Significantly altered free amino acid profile (X^2- test adjusted p < 0.01), showing 2 simultaneous  PMID:27693354
- SYO1: null, systematic mutation set, Significantly altered free amino acid profile (X^2- test p < 0.01), showing 1 simultaneous amino aci PMID:27693354
- VIK1 (Vik1p): null, systematic mutation set, Significantly altered free amino acid profile (X^2- test adjusted p < 0.01), showing 3 simultaneous  PMID:27693354
- RAD54: null, systematic mutation set, Significantly altered free amino acid profile (X^2- test p < 0.01), showing 1 simultaneous amino aci PMID:27693354
- SDC1 (Sdc1p): null, systematic mutation set, Significantly altered free amino acid profile (X^2- test p < 0.01) PMID:27693354
- RPL37A: null, systematic mutation set, Significantly altered free amino acid profile (X^2- test p < 0.01) PMID:27693354
- UBP8: null, systematic mutation set, Significantly altered free amino acid profile (X^2- test adjusted p < 0.01), showing 2 simultaneous  PMID:27693354
- YGR160W: null, systematic mutation set, Significantly altered free amino acid profile (X^2- test p < 0.01) PMID:27693354
- RPS21B: null, systematic mutation set, Significantly altered free amino acid profile (X^2- test adjusted p < 0.01), showing 4 simultaneous  PMID:27693354
- STE14: null, systematic mutation set, Significantly altered free amino acid profile (X^2- test adjusted p < 0.01), showing 2 simultaneous  PMID:27693354
- PMS1: null, systematic mutation set, Significantly altered free amino acid profile (X^2- test p < 0.01), showing 1 simultaneous amino aci PMID:27693354
- PEP8: null, systematic mutation set, Significantly altered free amino acid profile (X^2- test adjusted p < 0.01), showing 4 simultaneous  PMID:27693354
- SRB2: null, systematic mutation set, Significantly altered free amino acid profile (X^2- test adjusted p < 0.01), showing 3 simultaneous  PMID:27693354
- HTZ1: null, systematic mutation set, Significantly altered free amino acid profile (X^2- test p < 0.01) PMID:27693354
- HCH1: null, systematic mutation set, Significantly altered free amino acid profile (X^2- test p < 0.01) PMID:27693354
- CCR4: null, systematic mutation set, Significantly altered free amino acid profile (X^2- test adjusted p < 0.01), showing 2 simultaneous  PMID:27693354
- YEL023C: null, systematic mutation set, Significantly altered free amino acid profile (X^2- test p < 0.01), showing 1 simultaneous amino aci PMID:27693354
- VID22 (Vid22p): null, systematic mutation set, Significantly altered free amino acid profile (X^2- test p < 0.01), showing 1 simultaneous amino aci PMID:27693354
- YGR018C: null, systematic mutation set, Significantly altered free amino acid profile (X^2- test p < 0.01) PMID:27693354
- IME4: null, systematic mutation set, Significantly altered free amino acid profile (X^2- test adjusted p < 0.01), showing 2 simultaneous  PMID:27693354
- BUD19: null, systematic mutation set, Significantly altered free amino acid profile (X^2- test adjusted p < 0.01), showing 5 simultaneous  PMID:27693354
- LGE1: null, systematic mutation set, Significantly altered free amino acid profile (X^2- test p < 0.01), showing 1 simultaneous amino aci PMID:27693354
- EAF7: null, systematic mutation set, Significantly altered free amino acid profile (X^2- test adjusted p < 0.01), showing 3 simultaneous  PMID:27693354
- YUH1: null, systematic mutation set, Significantly altered free amino acid profile (X^2- test p < 0.01), showing 1 simultaneous amino aci PMID:27693354
- RRP6: null, systematic mutation set, Significantly altered free amino acid profile (X^2- test p < 0.01) PMID:27693354
- HNM1: null, systematic mutation set, Significantly altered free amino acid profile (X^2- test p < 0.01) PMID:27693354
- ATP17: null, systematic mutation set, Significantly altered free amino acid profile (X^2- test p < 0.01), showing 1 simultaneous amino aci PMID:27693354
- APL6: null, systematic mutation set, Significantly altered free amino acid profile (X^2- test adjusted p < 0.01), showing 2 simultaneous  PMID:27693354
- PEX17: null, systematic mutation set, Significantly altered free amino acid profile (X^2- test p < 0.01) PMID:27693354
- SND3: null, systematic mutation set, Significantly altered free amino acid profile (X^2- test p < 0.01) PMID:27693354
- RPN4 (stress-regulated transcription factor RPN4): null, systematic mutation set, Significantly altered free amino acid profile (X^2- test p < 0.01) PMID:27693354
- GEP3: null, systematic mutation set, Significantly altered free amino acid profile (X^2- test p < 0.01), showing 1 simultaneous amino aci PMID:27693354
- PFK26: null, systematic mutation set, Significantly altered free amino acid profile (X^2- test p < 0.01), showing 1 simultaneous amino aci PMID:27693354
- LPD1: null, systematic mutation set, Significantly altered free amino acid profile (X^2- test adjusted p < 0.01), showing 12 simultaneous PMID:27693354
- RSM22: null, systematic mutation set, Significantly altered free amino acid profile (X^2- test adjusted p < 0.01), showing 3 simultaneous  PMID:27693354
- SSK1: null, systematic mutation set, Significantly altered free amino acid profile (X^2- test p < 0.01) PMID:27693354
- NMD2 (Nmd2p): null, systematic mutation set, Significantly altered free amino acid profile (X^2- test p < 0.01) PMID:27693354
- MRPL36: null, systematic mutation set, Significantly altered free amino acid profile (X^2- test adjusted p < 0.01), showing 3 simultaneous  PMID:27693354
- ARO8: null, systematic mutation set, Significantly altered free amino acid profile (X^2- test adjusted p < 0.01), showing 4 simultaneous  PMID:27693354
- FRK1: null, systematic mutation set, Significantly altered free amino acid profile (X^2- test adjusted p < 0.01), showing 2 simultaneous  PMID:27693354
- PEX6: null, systematic mutation set, Significantly altered free amino acid profile (X^2- test adjusted p < 0.01), showing 2 simultaneous  PMID:27693354
- YNL170W: null, systematic mutation set, Significantly altered free amino acid profile (X^2- test p < 0.01), showing 1 simultaneous amino aci PMID:27693354
- PDB1: null, systematic mutation set, Significantly altered free amino acid profile (X^2- test adjusted p < 0.01), showing 2 simultaneous  PMID:27693354
- AVT1: null, systematic mutation set, Significantly altered free amino acid profile (X^2- test adjusted p < 0.01), showing 3 simultaneous  PMID:27693354
- PPN2: null, systematic mutation set, Significantly altered free amino acid profile (X^2- test p < 0.01), showing 1 simultaneous amino aci PMID:27693354
- SGF29: null, systematic mutation set, Significantly altered free amino acid profile (X^2- test p < 0.01), showing 1 simultaneous amino aci PMID:27693354
- VAM7 (Vam7p): null, systematic mutation set, Significantly altered free amino acid profile (X^2- test adjusted p < 0.01), showing 7 simultaneous  PMID:27693354
- PEP1: null, systematic mutation set, Significantly altered free amino acid profile (X^2- test p < 0.01) PMID:27693354
- RPS23B: null, systematic mutation set, Significantly altered free amino acid profile (X^2- test p < 0.01), showing 1 simultaneous amino aci PMID:27693354
- RAI1: null, systematic mutation set, Significantly altered free amino acid profile (X^2- test adjusted p < 0.01), showing 4 simultaneous  PMID:27693354
- THI22: null, systematic mutation set, Significantly altered free amino acid profile (X^2- test p < 0.01), showing 1 simultaneous amino aci PMID:27693354
- VMS1: null, systematic mutation set, Significantly altered free amino acid profile (X^2- test p < 0.01) PMID:27693354
- VSB1: null, systematic mutation set, Significantly altered free amino acid profile (X^2- test p < 0.01), showing 1 simultaneous amino aci PMID:27693354
- SIW14: null, systematic mutation set, Significantly altered free amino acid profile (X^2- test p < 0.01), showing 1 simultaneous amino aci PMID:27693354
- PMT2: null, systematic mutation set, Significantly altered free amino acid profile (X^2- test p < 0.01) PMID:27693354
- RAD6: null, systematic mutation set, Significantly altered free amino acid profile (X^2- test p < 0.01), showing 1 simultaneous amino aci PMID:27693354
- ARC1 (Arc1p): null, systematic mutation set, Significantly altered free amino acid profile (X^2- test adjusted p < 0.01), showing 3 simultaneous  PMID:27693354
- CSR2: null, systematic mutation set, Significantly altered free amino acid profile (X^2- test adjusted p < 0.01), showing 6 simultaneous  PMID:27693354
- YGK3: null, systematic mutation set, Significantly altered free amino acid profile (X^2- test adjusted p < 0.01), showing 2 simultaneous  PMID:27693354
- YPL038W-A: null, systematic mutation set, Significantly altered free amino acid profile (X^2- test p < 0.01) PMID:27693354
- HCM1: null, systematic mutation set, Significantly altered free amino acid profile (X^2- test p < 0.01) PMID:27693354
- YJL119C: null, systematic mutation set, Significantly altered free amino acid profile (X^2- test p < 0.01), showing 1 simultaneous amino aci PMID:27693354
- CHA4: null, systematic mutation set, Significantly altered free amino acid profile (X^2- test p < 0.01), showing 1 simultaneous amino aci PMID:27693354
- SML1: null, systematic mutation set, Significantly altered free amino acid profile (X^2- test p < 0.01), showing 1 simultaneous amino aci PMID:27693354
- YLR365W: null, systematic mutation set, Significantly altered free amino acid profile (X^2- test adjusted p < 0.01), showing 2 simultaneous  PMID:27693354
- MRP17: null, systematic mutation set, Significantly altered free amino acid profile (X^2- test p < 0.01) PMID:27693354
- PET127 (Pet127p): null, systematic mutation set, Significantly altered free amino acid profile (X^2- test p < 0.01), showing 1 simultaneous amino aci PMID:27693354
- LAP3: null, systematic mutation set, Significantly altered free amino acid profile (X^2- test p < 0.01), showing 1 simultaneous amino aci PMID:27693354
- UBX4: null, systematic mutation set, Significantly altered free amino acid profile (X^2- test adjusted p < 0.01), showing 2 simultaneous  PMID:27693354
- ADK1: null, systematic mutation set, Significantly altered free amino acid profile (X^2- test adjusted p < 0.01), showing 9 simultaneous  PMID:27693354
- SIN3: null, systematic mutation set, Significantly altered free amino acid profile (X^2- test p < 0.01) PMID:27693354
- VPS8 (CORVET complex membrane-binding subunit VPS8): null, systematic mutation set, Significantly altered free amino acid profile (X^2- test adjusted p < 0.01), showing 4 simultaneous  PMID:27693354
- MRP21: null, systematic mutation set, Significantly altered free amino acid profile (X^2- test adjusted p < 0.01), showing 2 simultaneous  PMID:27693354
- GCV2 (glycine decarboxylase subunit P): null, systematic mutation set, Significantly altered free amino acid profile (X^2- test adjusted p < 0.01), showing 5 simultaneous  PMID:27693354
- IES5: null, systematic mutation set, Significantly altered free amino acid profile (X^2- test p < 0.01) PMID:27693354
- RPL17B: null, systematic mutation set, Significantly altered free amino acid profile (X^2- test p < 0.01), showing 1 simultaneous amino aci PMID:27693354
- MSS1: null, systematic mutation set, Significantly altered free amino acid profile (X^2- test p < 0.01), showing 1 simultaneous amino aci PMID:27693354
- SAT4: null, systematic mutation set, Significantly altered free amino acid profile (X^2- test p < 0.01) PMID:27693354
- RAD9: null, systematic mutation set, Significantly altered free amino acid profile (X^2- test p < 0.01) PMID:27693354
- FMC1: null, systematic mutation set, Significantly altered free amino acid profile (X^2- test adjusted p < 0.01), showing 2 simultaneous  PMID:27693354
- DCV1: null, systematic mutation set, Significantly altered free amino acid profile (X^2- test p < 0.01) PMID:27693354
- YDL118W: null, systematic mutation set, Significantly altered free amino acid profile (X^2- test adjusted p < 0.01), showing 6 simultaneous  PMID:27693354
- SLM4: null, systematic mutation set, Significantly altered free amino acid profile (X^2- test adjusted p < 0.01), showing 6 simultaneous  PMID:27693354
- MEC3: null, systematic mutation set, Significantly altered free amino acid profile (X^2- test adjusted p < 0.01), showing 3 simultaneous  PMID:27693354
- MMT1: null, systematic mutation set, Significantly altered free amino acid profile (X^2- test p < 0.01), showing 1 simultaneous amino aci PMID:27693354
- ARP8: null, systematic mutation set, Significantly altered free amino acid profile (X^2- test adjusted p < 0.01), showing 8 simultaneous  PMID:27693354

Parent terms: is a chemical compound accumulation: abnormal
